# PMC7304190-13229 2020 355 MOESM18 ESM.xlsx-Supplemental Table 5-iPSC NPCs TCF4 TCF4

Organism: Homo sapiens
Source: Enrichr library Rummagene transcription factors
Set type: gene sets mined from supplementary tables of open-access papers
Resource: https://rummagene.com/

Genes (272):
ABCA1, ABCB4, ABCC3, ABHD3, ACSL6, ADAMTS10, ADAMTS17, ADAMTSL1, ADH4, AGBL2, AGTPBP1, ALDH1L1, ALPK3, ANO7, ANPEP, ARHGAP10, ARHGAP26, ARHGEF16, ARHGEF28, ARMC3, ATOSB, ATP7B, BBS5, BBS9, BEND6,
BHLHE40, BLCAP, BMP10, BRAP, BTBD8, CACNG6, CAMK2B, CAMSAP2, CAPG, CCDC149, CCDC32, CCDC88A, CD101, CDH6, CDYL, CEACAM19, CEP170B, CEP70, CEP85L, CFAP54, CHD3, CHEK2, CHRNB1, CLDN11, CLGN,
CNKSR1, CNNM1, CNNM2, COL11A2, COL5A3, COLGALT2, CORO1B, CRISPLD2, CTH, CYB5R1, DDX59, DENND3, DENND6A, DEPDC7, DGKZ, DMTN, DNAH8, DNAJB8, DPP6, ECM1, EFCAB3, EFHC2, EFHD1, ELAVL4, EPN3,
ERP27, F2RL1, FAM181A, FBXL15, FBXO32, FCGR3A, FCGR3B, FCHO2, FEM1A, FGFR3, FHAD1, FJX1, FMC1, FMC1-LUC7L2, FOLR2, FOLR3, FOXO6, FURIN, FUT1, FZD5, GABRR1, GAK, GALC, GALNT3, GATM,
GIMAP1, GORASP1, GPAT3, GPATCH2, GRIA4, GRK2, GRK4, H2AC4, H2AC8, H2BC5, HECA, HECTD2, HLCS, HOXD13, HS6ST1, IFI35, IKBKE, IL15, IL23R, INPP5A, ITGA2B, JHY, JMJD7-PLA2G4B, JPH2, KCNA10,
KCTD12, KDM1B, KLHL32, LAMA3, LHX6, LMOD1, LOXL4, LPAR1, LRRC56, LUM, MAB21L3, MAOB, MAP2K5, MAPK13, MBP, MED22, MPP7, MPZL3, MYO3B, MYT1L, NCKIPSD, NDRG4, NECAB2, NELL2, NOG,
NOSIP, NOTUM, NPY, NRG2, NRXN2, NSD1, NTRK2, NYNRIN, OLFML2B, OR5C1, OR5M3, PAMR1, PATJ, PCDH19, PDE3B, PDE6A, PDE6B, PEMT, PEX11A, PHLDB2, PI4KA, PIK3AP1, PLA2G4B, PLAC8, PLBD1,
PLCH2, PLEKHA5, PLEKHF2, PLPP7, PNPLA7, PPFIBP2, PPP2R2B, PRKCH, PROM2, PRSS16, PTPN21, PTPRC, PTPRE, PTPRO, PTPRU, QPCT, QPRT, RAB40A, RAB40AL, RAB40B, RADX, RASEF, RASSF1, RFTN1, RMND1,
RNF112, RNF152, RP9, SCN3B, SDSL, SEC16B, SHF, SHISAL1, SIGLEC10, SIGLEC11, SIGLEC16, SIX1, SLC10A7, SLC25A16, SLC25A42, SLC38A3, SLC39A8, SLC40A1, SLC52A1, SLC52A2, SLC60A2, SNX16, SOWAHC, SOX17, SPRYD7,
STK4, SYDE2, SYNGAP1, SYTL2, TAMALIN, TBC1D30, TBC1D32, TBL1X, TBL1Y, TCF4, TF, TFAP2C, TGIF1, THBS1, THBS4, THEMIS2, TIGD2, TLR3, TMCO4, TMEM132D, TMEM132E, TMEM134, TMEM17, TMEM218, TOX,
TSPAN12, TSPAN9, UAP1L1, UBL3, UNC79, VHL, VIPR1, VPS25, WDR88, WNT5A, XKR9, ZFPM1, ZMAT1, ZMAT3, ZMYM5, ZNF107, ZNF208, ZNF471, ZNF729, ZNF880, ZNF91, ZNF99

Study: PMC7304190
